Organism: Gallus gallus
Source: miEAA, miRBase Chromosomes mature

microRNAs (20):
gga-miR-12257-3p, gga-miR-12254-5p, gga-miR-1735, gga-miR-6663-5p, gga-miR-196-5p, gga-miR-10a-3p, gga-miR-6573-5p, gga-miR-196-1-3p, gga-miR-10a-5p, gga-miR-12256-3p, gga-miR-12257-5p, gga-miR-12255-3p, gga-miR-12256-5p, gga-miR-6695-5p, gga-miR-6573-3p, gga-miR-6547-5p, gga-miR-6547-3p, gga-miR-12254-3p, gga-miR-6644-3p, gga-miR-12255-5p

microRNA set: Chromosome 27
